Organism: Homo sapiens
Source: Enrichr library DisGeNET
Set type: genes associated with a disease
Resource: https://www.disgenet.org

Genes (11):
ABCC8 AKT2 GCK GLUD1 HADH INSR POGZ POMC PROP1 SLC16A1 TBX19

Gene set: Hypoglycemic seizures
